GO term: magnesium ion transport from cytosol to endoplasmic reticulum
Species: Mus musculus
Database: Gene Ontology annotations
Description: The directed movement of magnesium ion from cytosol to endoplasmic reticulum.
Identifier: GO:0160176
Parent terms: is a cytosol to endoplasmic reticulum transport; is a magnesium ion transmembrane transport
Aspect: biological process
Evidence codes: IBA biological aspect of ancestor; IEA electronic annotation; IMP mutant phenotype; ISO sequence orthology

Genes annotated directly (1):
- Tmem94 (transmembrane protein 94): involved in, IMP PMID:38513662; IBA; IEA; ISO
